Phenotype: short nasal septum
Species: Mus musculus
Database: Mouse Genome Informatics, Mammalian Phenotype annotations of single-gene genotypes
Description: reduced length of the dividing wall that runs down the midline of the nose, separating the nasal cavity into the two nostrils
Identifier: MP:0030203
Synonyms: decreased nasal septum length; reduced nasal septum length; shortened nasal septum
Parent terms: is a small nasal septum

Genes whose perturbation gives this phenotype (4):
- Prtg (protogenin): Prtg<tm1.1Mjfn>/Prtg<tm1.1Mjfn> PMID:23744351
- Dlx5 (distal-less homeobox 5): Dlx5<tm1Jlr>/Dlx5<tm1Jlr> PMID:10433912
- Pdgfc (platelet-derived growth factor, C polypeptide): Pdgfc<tm1Nagy>/Pdgfc<tm1Nagy> PMID:15361870
- Gli3 (GLI-Kruppel family member GLI3): Gli3<Xt>/Gli3<Xt> PMID:6049666
